# THOC2

Organism: Homo sapiens
Source: Harmonizome dataset Pathway Commons Protein-Protein Interactions
Set type: interacting protein
Association: protein-protein associations from low-throughput or high-throughput protein-protein interaction data
Measurement: association by data aggregation

THO complex 2. The TREX multiprotein complex binds specifically to spliced mRNAs to facilitate mRNA export. The protein encoded by this gene is a member of the THO complex, a subset of the TREX complex. The encoded protein interacts with the THOC1 protein.[provided by RefSeq, Jun 2010] (NCBI Entrez Gene Database, 57187)

Genes (1171):
KRT10, EPN1, H1-1, AP1G1, TNPO2, ESS2, PSMA3, FYTTD1, KRT9, ATP5MK, YBX3, ATRX, PRMT1, MYL12A, SLC25A3, SSR4, TFCP2, SLC7A5, RBM15, EIF2S3, KDM1A, RPL6, WDR5, CCT3, NUP153,
SNRPD2, MLKL, MAP7D2, RPL21, HSD17B4, RAN, EIF4A3, CTNNA1, LDLRAP1, TECR, RPL24, MARK1, EIF4G2, SMARCA5, GTF2I, HBG1, ORC2, GSDME, FIP1L1, HNRNPA1, RNF2, DCTN1, ACTL6A, EEF1B2, PKN2,
PAXIP1, VASP, PIM1, NCAPD2, RAB23, CHD4, EPS8L2, PDCD7, EPS15, PTBP1, DSP, ANXA2, HNRNPU, RIF1, STAG1, PELP1, SSR1, RFC4, TAOK1, ALG1, DOCK1, HIP1R, RPL36, YWHAG, POLDIP2,
PHB1, NIP7, ETF1, HRNR, CDIPT, CCT8, SERBP1, MAPK8, GNB1, SACK1H, RPL4, MSI2, MTREX, RPS6KA1, PPP1CA, HELLS, CNOT1, CAPG, RPS6KA4, MOB1A, ARF5, DDX41, CPSF2, SMC4, RABAC1,
GATAD2A, EEA1, PHGDH, FEN1, ARL8B, XPOT, GANAB, HSPA12A, ZC3H15, SRRM1, RBBP5, SHROOM3, MCM3, ANAPC1, RBBP7, GNL3L, GSK3A, RPS26, MARCKS, STIP1, SRSF3, ATP5F1A, TUBB4B, ARG1, POGZ,
RPL29, NELFB, SLC25A19, THOC7, NEFM, RRBP1, ARF1, KRT15, PSMD3, RPS20, EXOSC6, RPL13, TRIP13, MORF4L1, CLP1, RHBDD2, DCTN2, SRSF6, LRRC40, BCLAF1, RPL15, APBB1IP, NAT10, POLE, DDX46,
MLF2, ATP5PO, STON2, CKAP4, ATM, FLYWCH1, TSG101, TP53, NSUN2, NUP50, SEPTIN7, HNRNPM, RPL11, MAP2K3, SNRPA1, SEC24B, KRT80, DDX3X, RPL38, SEPTIN9, ACAT1, SHOC2, ORC3, MAPK14, SEC31B,
DHX8, TRAP1, SMARCC2, XRCC6, DSG1, BRD8, ATR, SETX, HDAC2, GMPS, VCP, CTPS1, CALCOCO2, MRPL43, SLC25A22, ENO1, RPL14, TYMS, CDC42, KRT5, NAPA, RAE1, ARCN1, VAPA, STAT2,
DDB1, NUF2, FERMT1, SNX3, YTHDF2, AP2A1, TF, SMC1A, CCT6A, RPL8, SPTAN1, MACF1, MYH9, HUWE1, OLA1, YY1, EIF3H, ARPC3, IMMT, EPRS1, ERP44, DDX6, CCT2, YIPF1, AURKA,
TANK, POLR2A, PSMA6, SLC25A12, PRKAA2, SMARCD1, CAT, GEMIN5, IK, RAD50, TUBA1C, FIS1, PNN, DDX21, DAZAP1, SDF2L1, RPS12, STRAP, PRDX3, TUBB2B, LZTR1, CAD, UTRN, TUBB, TOP1,
ARHGEF1, ABL1, AAK1, IRS4, RPS16, MZT2B, AARS1, RPS6, HDAC1, IPO5, PPP2R1B, GOLGA2, TARS2, HDLBP, RANGAP1, PSMA2, HSPE1, ANAPC10, COPS6, HSPB1, GTF3C5, CHD7, GNA14, CDC73, VCAM1,
FAR1, TUBA1A, KRT19, TUBB4A, RPN2, SYNCRIP, PRKCA, ROCK2, EIF6, TLN1, CAMK2D, PRKAG1, BAZ1A, RPL30, CAPZB, RPLP0, PLS3, TUBGCP3, MCM4, MBD3, AP2S1, KIF11, SRP14, GCDH, DPM1,
TWF1, MCM2, HDAC6, ABCF3, TNRC6C, U2AF1, SERPINB12, RPL31, HIKESHI, NIPBL, STK3, AFG2A, LENG1, BRIX1, THYN1, LGR4, EEF1D, SF3B3, SNRPA, CSE1L, CDKN2AIP, RAC1, NAA15, MAT2A, MAP2K7,
DDX39B, UCHL5, KARS1, MELK, SYK, FERMT3, RPS15A, MTHFD2, SLC25A11, RPRD1A, TBK1, SNRNP70, PPP6R3, LYPLAL1, TOMM70, HLTF, BUB1, UBA5, RPS24, SLC39A7, RPN1, RAB7A, PKP3, STUB1, TUBA4A,
CUL2, EIF3G, HSPA4L, NDUFA8, RAD21, RPL35A, GLRX3, NUP37, PRDX1, COPG1, RAB10, SFPQ, CEP55, SEC61B, LRCH2, EIF2S1, SSBP1, MTA2, SRP72, GNL3, TIMM13, DES, H4C6, RACK1, PABPN1,
TUBA3E, LATS1, CHAF1A, CCNB1, BACH1, HADHA, HSD17B12, RPS28, ZNF638, PLRG1, TOMM22, ACTR1A, SMARCA2, USP7, SPR, DDR1, IPO7, POLR2E, PWP1, CSNK2A1, PSME3, TRIM33, COL1A1, DYNC1LI1, EEFSEC,
API5, ATXN10, NOP2, CELF2, TUBB6, NDUFS3, VAT1, MAIP1, EXOC2, HYOU1, TNIK, PPP6C, ACOX1, BLM, PPP2R5C, SIRT7, AFDN, DYNC1H1, AGRN, VPS53, NFIC, PRKAB2, COPB2, DNAJA1, MRPS23,
NUP205, DMAP1, DHX9, BUD23, RCC1, CDC16, HIGD1A, STK33, RAB1A, RPL22, AFG2B, MET, RPS14, HBS1L, PKM, CHERP, MAP2K2, PDPK1, ATP5MF, CAND1, CLTC, LSM14A, MLH1, MARS1, DNM1L,
OSBPL8, CAMK2G, KRT13, CFL1, CPSF6, RPL18A, PSMA7, THOC1, EIF3B, RAB8B, BUB1B, SIK2, CCT7, CNOT12, NPM1, RCN2, TXN, MICOS13, ASH2L, DNAJB11, RPL7, RPS23, RPL10A, EPPK1, AURKB,
FHOD1, AIMP1, RPS3A, RBM10, PSMA5, SRI, DYNC1LI2, SRSF1, NAP1L1, HNRNPC, INTS3, MAP3K11, MRE11, NCAPG, CPSF7, MTA1, PARP4, NDC80, PCBP2, MYO15B, PFKM, U2SURP, ACIN1, ECPAS, PRPF31,
ASPH, NELFCD, DIAPH1, RFC3, ATP1A1, OXSR1, PPIL1, CCT4, HNRNPF, THOC3, WDR18, CPSF3, EEF1G, POLD1, PI4KA, TNPO1, RARS1, HSP90AB1, RPSA, RPS9, NQO2, DOCK7, NUP188, KPNA1, TAF9,
DEPDC7, EIF4A1, SNRPE, DNAJA2, ARF4, PSMC3, KRT14, GATAD2B, WIZ, COL8A1, CCNT1, SQSTM1, DDX19B, HNRNPDL, BZW1, NR2C2, ZYX, EHD1, TIMMDC1, EIF3L, PUM2, HNRNPK, SNRPD3, GOLGB1, VPS33B,
NCAPH, PSMB1, ENAH, NR2F6, COPB1, SUMO1, POLR2H, PSMC1, EGFR, RPL5, GTF3C1, MARK3, MAPRE1, HSPD1, RPS19, HNRNPH1, PICALM, RBM4, DNAJA4, INTS13, RPL27A, MED4, SLC25A13, CHD3, DPF2,
TMED10, GULP1, GIPC1, HNRNPA3, NUP155, YWHAZ, RPL27, C1orf35, SF3B5, TRAFD1, RAP2B, SUZ12, RAC3, STK10, RAP1B, LARS1, DST, KRT6B, UBL4A, BSG, MYBBP1A, CYB5R3, NIBAN2, DDX5, PAFAH1B3,
RPL35, RPS3, PLK1, PCF11, TNK2, XPO5, LUC7L2, TUBB1, CLASP1, MSN, KRT6A, XPO6, TNK1, DRG1, RPS6KA6, ACO2, EIF3C, TRAPPC3, DNM2, ATP5F1C, GPRC5A, MVP, KHDRBS1, TMEM33, ARAP1,
FANCI, SEPTIN11, CORO1C, IARS1, CDC23, U2AF2, DYNLL1, HSPA5, RPL3, RBM14, CPNE3, GSK3B, SRPRB, RIOK1, NACA, TBL1XR1, CDC42EP1, PURA, SNRNP35, TRIM28, SRP19, ITGB1, RPS13, EXOSC10, DIDO1,
SMN2, THOC5, HNRNPR, RPS6KB2, SLC16A1, ASF1A, H1-3, RFC5, CLN6, UPF1, BET1, CCDC59, KMT2D, SUPV3L1, RANBP2, ITGA4, CDK2, SRP54, SLC2A1, SMARCB1, EIF2S2, YTHDC2, PARVA, SERPINE1, SMCHD1,
ILF3, NACC1, GAK, LGALS3BP, ADRM1, PDCD6IP, COPS5, RPS2, ANP32B, NONO, SEC16A, SCYL2, FKBP8, HOXA9, MED8, NCBP1, XPO1, ELOC, KRT7, SNRNP200, FARSB, SNRPB2, HSPA4, CSNK1A1L, CLPP,
TARS1, TUBB3, SNRPF, DIMT1, CRLF3, CDC5L, UBA52, SNUPN, BOLA2, SLC25A21, SCRIB, RPS27, CCDC85C, RPL18, RACGAP1, PSMC6, RING1, DCD, ALYREF, HNRNPAB, HNRNPUL2, SEC23B, RPA1, DDX19A, GAPDH,
USP48, PAK1, CHD1L, DIAPH3, PRPF4, TERF2, TAF15, GTPBP4, RPS5, CHTOP, INTS12, PSMB2, MED30, SMC2, ARID1A, NSUN5, PSMD1, GTF3C3, SF3A1, BCL7C, ARFGEF2, CPSF4, IER3IP1, CLPX, PRKAG2,
PDCD10, ITGB4, XRN2, KRT2, CACYBP, POLR1C, NUMA1, PSMC5, SNRNP40, CUL1, HMGB1, NUCLEOLIN, DYNC1I2, NUDC, DNAJB1, YWHAB, EIF5B, ADNP, HEATR1, SPTBN1, PRPF8, TPM1, EXOC4, RTCB, ZNF326,
MARK2, AQR, PFKP, RPS25, RPL23, LARP1, LAGE3, QARS, KIF2C, TUBG1, SMC3, NCOR1, STK4, UNC45A, PSMB6, RPL19, TRUB1, KIF27, PBRM1, ZMAT5, PABPC1, AGK, HTATSF1, HNRNPUL1, CNBP,
DLST, SF3B2, LYPLA2, TIMM44, SNW1, PRPF19, OSGEP, PSMD13, TIMM23, KIF4A, RPL13A, IKBKE, UPF2, DDX42, ZMYM3, SMARCC1, HIRA, TTK, UBE2M, RPL17, HSPH1, KLF16, S100A11, BAG2, BYSL,
HACD3, DDOST, COPA, PSMC2, FOXK2, BCAP31, MYL4, ALDH3A2, TMPO, HSPA1B, AP1B1, IFIH1, TCP1, CDK1, PSMD11, KPNB1, DARS1, HNRNPA0, NXF1, GTF3C2, VIM, CAMSAP3, TUBGCP2, FUBP1, INTS1,
LRRC47, BZW2, SRSF11, LDHB, UBE2Q1, IDS, DDX1, GLUD1, TTC1, PPP2R5E, PRMT5, ATP2A2, THRAP3, PELO, SUMO2, PSMC4, CPSF1, EXOC3, KRT77, NDUFS1, RPS4X, TP53BP1, SNU13, DSC1, PPP2CA,
PYCR2, RBM45, TOX4, TUBA1B, TPR, COA5, DOCK2, RPL12, CCT5, EIF3E, KRT1, GSPT1, SLC3A2, ALDOA, RAD18, CRK, PSMD12, IMPDH2, CDK9, ABCF1, CHD8, UBE2S, SUB1, ARHGEF2, KRT18,
MATR3, G3BP2, EXOC7, ACOT8, BCAS2, HSP90B1, PTBP3, PDLIM7, PRKAA1, TRIP12, RNPC3, NR5A1, HMMR, GTF3C6, LETM1, PKN1, RPLP1, KIF21A, SRSF5, DDX17, VRK1, BMP2K, HNRNPA2B1, DNAJC10, H2BC11,
YKT6, ALB, SLC25A4, HSP90AA1, COX5B, HSPA8, SMAD4, RBMX, SSR3, MORF4L2, RPS7, KRT8, DDX23, FLG2, PGRMC1, KDELR2, RPS11, YBX1, KTN1, SCO2, HSPBP1, THOC6, RER1, COPS3, CSTF3,
SMARCE1, IQGAP1, CANX, CAMKK2, MAD2L1, EFTUD2, SRSF7, MSH6, GSTP1, NR2F2, EMD, SSRP1, PSMD2, SKA3, RBM17, RPL23A, HOXB9, GEMIN4, HOXC8, CDC27, ESYT2, VCL, SYMPK, MYL6, SART1,
XPO4, SF3B4, DHX15, KPNA2, AP3B1, LSM2, STT3A, SEC61A1, PRC1, EHD4, RPA2, UBC, RPS18, UBE2N, ACTB, USP39, EXOC1, NCOR2, STAT1, UBE3C, KRT17, RCBTB1, SPTLC1, AP2B1, SDHA,
IPO9, AP2M1, ANXA7, RPS6KA3, JUP, DYNLL2, PABPC4, CTTN, GTF3C4, KRT16, CKAP5, EED, PRKCD, SMARCAD1, NUP93, HNRNPD, GTSE1, ETV6, EIF3A, PRPF6, TIAL1, DLAT, CDK12, CHEK1, COXFA4,
ZCRB1, EEF1A1, MDH2, STAT5B, SLC25A33, CSK, AKAP8L, MGME1, RPA3, STAU1, RUVBL1, HAX1, BTAF1, ELAVL1, DNAJC9, SLC25A10, CDK3, PRKDC, MAGED2, TAF12, MKI67, PPIH, DDX39A, SUGT1, COPG2,
RUVBL2, H1-5, FSCN1, TOPBP1, SLC25A6, SND1, KLB, MYL12B, FER, CAPZA1, MARK4, AIMP2, GCN1, AGFG1, MAD1L1, NBN, BUB3, KRT73, FASN, BABAM1, MAZ, TALDO1, SEC31A, TUFM, FAF2,
GFAP, PIK3R4, FUS, MAGED1, SIK3, SDF4, ARL1, HEY1, SNAP29, EIF3I, TIA1, KIFBP, ANLN, PDHB, SURF4, TRIP11, PPP2R1A, VDAC1, WDR48, RPL7A, LGALS1, MDN1, MCM6, PRKAB1, AHNAK,
NOLC1, PLEC, AZI2, RPL10, HOXC9, PARVB, RALY, WAPL, SEC22B, RBM39, LRWD1, CEPT1, SEH1L, TIMM50, RCOR1, SRP68, MYH10, SACK1D, HNRNPL, RPS8, ULK3, SRSF2, SMARCA4, ZNF768, LIMS1,
RPS10, CSNK2B, EXOC5, ILK, WDR33, UBR4, NSF, PUF60, STAT3, TTN, EBNA1BP2, MSH2, PTPN11, SRRM2, TARDBP, EIF3F, MSANTD4, WDR6, RPS19BP1, RAB1B, ACTR2, SRM, APOB, HEBP1, PDCD6,
PAK4, RFC2, FLNB, RBFOX2, TFRC, PHB2, RAB5C, ILF2, SLC25A1, WDR41, METTL13, KTI12, LMNA, SLC1A5, SF3A3, DNAJC13, MSX1, PRPF40A, FOXK1, ACTN4, SF3B1

Link: http://www.ncbi.nlm.nih.gov/gene/57187
